membrane hyperpolarization
Rattus norvegicus, Gene Ontology annotations

The process in which membrane potential increases with respect to its steady-state potential, usually from negative potential to a more negative potential. For example, during the repolarization phase of an action potential the membrane potential often becomes more negative or hyperpolarized before returning to the steady-state resting potential.

Identifier: GO:0060081
Parent terms: is a regulation of membrane potential
Aspect: biological process
Evidence codes: IBA biological aspect of ancestor; IDA direct assay; IEA electronic annotation; IMP mutant phenotype; ISO sequence orthology; ISS sequence or structural similarity

Genes annotated directly (9):
- Atp1a1 (ATPase Na+/K+ transporting subunit alpha 1): involved in, IMP PMID:17001300
- Cftr (CF transmembrane conductance regulator): involved in, ISS; ISO
- Cntf (ciliary neurotrophic factor): involved in, IDA PMID:15831538
- Kcna5 (potassium voltage-gated channel subfamily A member 5): involved in, IEA; ISO
- Kcnc2 (potassium voltage-gated channel subfamily C member 2): involved in, ISS; ISO
- Kcnj10 (potassium inwardly-rectifying channel, subfamily J, member 10): involved in, IMP PMID:17091490
- Kctd7 (potassium channel tetramerization domain containing 7): involved in, IBA; IEA; ISO
- Prkcz (protein kinase C, zeta): involved in, IMP PMID:15062979
- Slc26a3 (solute carrier family 26 member 3): involved in, ISS; IEA; ISO

Genes annotated directly: acts upstream of or within, ISO (4):
Cacng2, Casp1, Kcnq3, Park7
